sexual disorder
Homo sapiens, Harmonizome dataset DISEASES Experimental Gene-Disease Association Evidence Scores

A disease of mental health that involves the impairment in normal sexual functioning. (Human Disease Ontology, DOID_0060043)

Set type: disease
Association: gene-disease associations by integrating evidence from experimental studies
Measurement: genetic association by data aggregation from genome-wide association and other genetic association studies

Genes (9):
- ROBO1 (roundabout guidance receptor 1)
- HTR1E (5-hydroxytryptamine receptor 1E)
- ALCAM (activated leukocyte cell adhesion molecule)
- PDK1 (pyruvate dehydrogenase kinase 1)
- PVALB (parvalbumin)
- EPC1 (enhancer of polycomb 1)
- PHACTR2 (phosphatase and actin regulator 2)
- DCLK3 (doublecortin like kinase 3)
- F13B (coagulation factor XIII B chain)
